chromosome 15q24 deletion syndrome
Saccharomyces cerevisiae S288C, Alliance of Genome Resources disease annotations

A chromosomal deletion syndrome that is characterized by dysmorphic facial features, intellectual disability and seizure, has material basis in autosomal dominant inheritance of mutation in the SIN3A gene causing partial deletion of the long arm of chromosome 15.

Identifier: DOID:0060395
Synonyms: 15q24 deletion; 15q24 microdeletion; 15q24 microdeletion syndrome; interstitial deletion of chromosome 15q24; SIN3A-related condition; SIN3A-related intellectual disability syndrome
Parent terms: is a autosomal dominant disease; is a chromosomal deletion syndrome; is a intellectual disability
Evidence codes: IEA electronic annotation

Associated genes (1):
- SIN3 (transcriptional regulator SIN3): implicated via orthology, IEA based on SIN3A (Hsa)
